# malignant hypertension

Organism: Mus musculus
Source: Rat Genome Database disease ontology annotations
Evidence codes: EXP inferred from experiment; ISO sequence orthology

A hypertension that is characterized by rapid onset of extremely high blood pressure.

Genes annotated directly (5):
- Agt (angiotensinogen): ISO from CTD PMID:2493837
- Ren2 (renin 2 tandem duplication of Ren1): EXP from CTD PMID:27428043
- Adm (adrenomedullin): ISO PMID:15284680
- Ren1 (renin 1 structural): ISO from CTD PMID:2493837
- Cyp17a1 (cytochrome P450, family 17, subfamily a, polypeptide 1): ISO from CTD PMID:3142437

Further genes annotated to more specific terms (3):
Nherf1, Prkg2, Slc9a3

Identifier: DOID:10824
Parent terms: is a hypertension
Child terms with annotated genes: malignant hypertensive renal disease (3); malignant secondary hypertension (3)
